GO term: recombination nodule
Species: Drosophila melanogaster
Database: Gene Ontology annotations
Description: An electron dense structure that is associated with meiotic chromosomes.
Identifier: GO:0005713
Parent terms: is a cellular anatomical structure; part of condensed nuclear chromosome
Aspect: cellular component
Evidence codes: IDA direct assay

Genes annotated directly (1):
- vilya (vilya): located in, IDA PMID:26452093
